Cell type: Primitive vesicle cell, Fetal kidney
Species: Homo sapiens
Database: CellMarker 2.0
Papers: Single-cell transcriptomes from human kidneys reveal the cellular identity of renal tumors. Science (New York, N.Y.) 2018 (PMID 30093597)
Tissue: Fetal kidney
Condition: normal

Marker genes (13):
- CAMK2A (calcium/calmodulin dependent protein kinase II alpha): single-cell sequencing (PMID 30093597)
- DACH2 (dachshund family transcription factor 2): single-cell sequencing (PMID 30093597)
- DSC1 (desmocollin 1): single-cell sequencing (PMID 30093597)
- KIRREL2 (kirre like nephrin family adhesion molecule 2): single-cell sequencing (PMID 30093597)
- KREMEN2 (kringle containing transmembrane protein 2): single-cell sequencing (PMID 30093597)
- LINC01031 (long independently transcribed non-coding RNA 1031): single-cell sequencing (PMID 30093597)
- RFPL1 (ret finger protein like 1): single-cell sequencing (PMID 30093597)
- RP1-137K24.1: single-cell sequencing (PMID 30093597)
- RP11-387A1.5: single-cell sequencing (PMID 30093597)
- RP11-449D8.1: single-cell sequencing (PMID 30093597)
- RSPO1 (R-spondin 1): single-cell sequencing (PMID 30093597)
- TMEM18-DT (TMEM18 divergent transcript): single-cell sequencing (PMID 30093597)
- WFIKKN1 (WAP, follistatin/kazal, immunoglobulin, kunitz and netrin domain containing 1): single-cell sequencing (PMID 30093597)
